Relations of Homo sapiens CD58 in curated interaction databases, through Pathway Commons

CD58 interacts with ABHD12B (IntAct/BioGRID) [PMID 26186194, 28514442, 33961781]; APP (BioGRID) [PMID 21832049]; CD2 (BIND/IntAct/BioGRID/HPRD) [PMID 1377404, 10357807, 11575926, 21982860]; CFTR (IntAct) [PMID 31324722, 36012204]; DNAJA1 (IntAct/BioGRID/HPRD) [PMID 16169070]; EGFR (BioGRID) [PMID 28065597]; ESR1 (IntAct/BioGRID) [PMID 31527615]; ESR2 (BioGRID) [PMID 29509190]; FOXA1 (BioGRID) [PMID 30572598]; FUT9 (BioGRID) [PMID 26186194]; HERPUD1 (IntAct/BioGRID/HPRD) [PMID 16169070]; HSPA12A (BioGRID) [PMID 33961781]; ITGB1 (IntAct/BioGRID) [PMID 30021884]; LGALS3 (IntAct/BioGRID) [PMID 26186194, 28514442, 33961781]; LGALS8 (IntAct/BioGRID) [PMID 26186194, 28514442, 33961781]; LGALS9 (IntAct/BioGRID) [PMID 26186194, 28514442, 33961781]; LGALS9C (BioGRID) [PMID 26186194]; MYC (BioGRID) [PMID 35013218]; NUBP2 (BioGRID) [PMID 33961781]; PARP2 (IntAct) [PMID 21812934]; RFC4 (IntAct/BioGRID) [PMID 28514442]; SOX2 (BioGRID) [PMID 34732716]; TGOLN2 (BioGRID) [PMID 35696571]; ZBTB18 (IntAct) [PMID 35800763].